Organism: Homo sapiens
Source: Enrichr library Rummagene transcription factors
Set type: gene sets mined from supplementary tables of open-access papers
Resource: https://rummagene.com/

Genes (17):
- SDHAF3 (succinate dehydrogenase complex assembly factor 3)
- ANKRD44 (ankyrin repeat domain 44)
- APOM (apolipoprotein M)
- SNRNP25 (small nuclear ribonucleoprotein U11/U12 subunit 25)
- RPL34 (ribosomal protein L34)
- PHC3 (polyhomeotic homolog 3)
- ARHGDIA (Rho GDP dissociation inhibitor alpha)
- CANT1 (calcium activated nucleotidase 1)
- SP1 (Sp1 transcription factor)
- SPDL1 (spindle apparatus coiled-coil protein 1)
- CHML (CHM like Rab escort protein)
- MIER1 (MIER1 transcriptional regulator)
- XRCC4 (X-ray repair cross complementing 4)
- RNMT (RNA guanine-7 methyltransferase)
- LSM3 (LSM3 homolog, U6 small nuclear RNA and mRNA degradation associated)
- MNS1 (meiosis specific nuclear structural 1)
- STT3B (STT3 oligosaccharyltransferase complex catalytic subunit B)

Gene list: PMC3253802-pone.0029922.s001.pdf-48-NFYA NFYA
Study: PMC3253802
